immunodeficiency 80
Rattus norvegicus, Alliance of Genome Resources disease annotations

A primary immunodeficiency disease that is characterized by variable manifestations and that has material basis in compound heterozygous mutation in the MCM10 gene on chromosome 10p13.

Identifier: DOID:0061051
Synonyms: IMD80; immunodeficiency 80 with or without cautosomal recessive inheritancediomyopathy; immunodeficiency-80 with or without congenital cardiomyopathy; MCM10 deficiency
Parent terms: is a autosomal recessive disease; is a primary immunodeficiency disease
Evidence codes: IEA electronic annotation

Associated genes (1):
- Mcm10 (minichromosome maintenance 10 replication initiation factor): implicated via orthology, IEA based on MCM10 (Hsa)
